Compound: B-Octylglucoside
Species: Homo sapiens
Database: DSigDB
Evidence: Therapeutic Target Database

Inhibitor (16):
APOA2, DHODH, LIPF, LSS, MAPK14, MT-CYB, NOS2, NR3C1, NR3C2, PLA2G2A, PNLIP, PTGS1, PTGS2, PTPN1, RHO, STS
